PMC8168470-Table 5.xlsx-Casp-4 GSDMD up-E-MTAB-7961-spleen
Homo sapiens, Enrichr library Rummagene signatures

Study: PMC8168470, E-MTAB-7961
Set type: gene sets mined from supplementary tables of open-access papers
Resource: https://rummagene.com/

Labelled up (37):
- ALDOC (aldolase, fructose-bisphosphate C)
- ANXA2 (annexin A2)
- ANXA2P2 (annexin A2 pseudogene 2)
- ANXA4 (annexin A4)
- BCAT1 (branched chain amino acid transaminase 1)
- BID (BH3 interacting domain death agonist)
- CAPG (capping actin protein, gelsolin like)
- CASP1 (caspase 1)
- CASP3 (caspase 3)
- CENPE (centromere protein E)
- CNPY2 (canopy FGF signaling regulator 2)
- CSF1 (colony stimulating factor 1)
- ECM1 (extracellular matrix protein 1)
- EEA1 (early endosome antigen 1)
- FABP5 (fatty acid binding protein 5)
- FABP5P3 (fatty acid binding protein 5 pseudogene 3)
- FGL2 (fibrinogen like 2)
- FKBP2 (FKBP prolyl isomerase 2)
- GALM (galactose mutarotase)
- GRN (granulin precursor)
- GSTO1 (glutathione S-transferase omega 1)
- ICAM1 (intercellular adhesion molecule 1)
- LMNA (lamin A/C)
- LPXN (leupaxin)
- LXN (latexin)
- LYN (LYN proto-oncogene, Src family tyrosine kinase)
- MAP2 (microtubule associated protein 2)
- NCF4 (neutrophil cytosolic factor 4)
- NENF (neudesin neurotrophic factor)
- NLRC4 (NLR family CARD domain containing 4)
- NRP1 (neuropilin 1)
- PLEK (pleckstrin)
- PTMS (parathymosin)
- PYGL (glycogen phosphorylase L)
- SRC (SRC proto-oncogene, non-receptor tyrosine kinase)
- SYK (spleen associated tyrosine kinase)
- TPMT (thiopurine S-methyltransferase)
